mitotic G2 phase
Danio rerio, FishEnrichr library Phenotype GeneRIF Predicted zscore

Set type: genes predicted for the term from their co-expression with genes already linked to it

Genes (44):
- cdx1a (caudal type homeobox 1a)
- col12a1b (collagen, type XII, alpha 1b)
- dlx3b (distal-less homeobox 3b)
- efemp2a (EGF-like fibulin extracellular matrix protein 2a)
- erbb2 (erb-b2 receptor tyrosine kinase 2)
- flncb (filamin C, gamma b (actin binding protein 280))
- greb1 (growth regulating estrogen receptor binding 1)
- hoxb1a (homeobox B1a)
- hoxc9a (homeobox C9a)
- hsp70.3 (heat shock cognate 70-kd protein, tandem duplicate 3)
- hsp90aa1.2 (heat shock protein 90 alpha family class A member 1, tandem duplicate 2)
- itga6b (integrin subunit alpha 6b)
- jag1b (jagged canonical Notch ligand 1b)
- kif1b (kinesin family member 1B)
- kif5aa (kinesin family member 5A, a)
- lbx2 (ladybird homeobox 2)
- mespba (mesoderm posterior ba)
- myf5 (myogenic factor 5)
- nes (nestin)
- nkx2.7 (NK2 transcription factor related 7)
- nr4a3 (nuclear receptor subfamily 4, group A, member 3)
- nsfa (N-ethylmaleimide-sensitive factor a)
- ntn5 (netrin 5)
- pax3a (paired box 3a)
- pdgfrb (platelet-derived growth factor receptor, beta polypeptide)
- per2 (period circadian clock 2)
- pkd2 (polycystic kidney disease 2)
- prickle1a (prickle homolog 1a)
- ripply1 (ripply transcriptional repressor 1)
- runx2a (RUNX family transcription factor 2a)
- sim1a (SIM bHLH transcription factor 1a)
- slit1a (slit homolog 1a (Drosophila))
- slit2 (slit homolog 2 (Drosophila))
- spred2b (sprouty related EVH1 domain containing 2b)
- tbx16l (T-box transcription factor 16, like)
- tgfb1a (transforming growth factor, beta 1a)
- timp2a (TIMP metallopeptidase inhibitor 2a)
- tp63 (tumor protein p63)
- upk3b (uroplakin 3b)
- wnt3a (wingless-type MMTV integration site family, member 3A)
- wwtr1 (WW domain containing transcription regulator 1)
- zbtb16a (zinc finger and BTB domain containing 16a)
- zic3 (zic family member 3 heterotaxy 1 (odd-paired homolog, Drosophila))
- znfl1 (zinc finger-like gene 1)
